GO term: phosphoribosylaminoimidazolecarboxamide formyltransferase activity
Species: Xenopus tropicalis
Database: Gene Ontology annotations
Description: Catalysis of the reaction: 10-formyltetrahydrofolate + 5'-phosphoribosyl-5-amino-4-imidazolecarboxamide = tetrahydrofolate + 5'-phosphoribosyl-5-formamido-4-imidazolecarboxamide.
Identifier: GO:0004643
Parent terms: is a hydroxymethyl-, formyl- and related transferase activity
Aspect: molecular function
Evidence codes: IBA biological aspect of ancestor; IEA electronic annotation

Genes annotated directly (1):
- atic (5-aminoimidazole-4-carboxamide ribonucleotide formyltransferase/IMP cyclohydrolase): enables, IEA; IBA
